OLIG1 (Homo sapiens): relations recorded in MSigDB transcription factor motif sets

OLIG1 has its expression controlled by EGR1; EGR2; EGR3; OR5I1; SP1.